# abnormal glomerular filtration barrier function

Organism: Mus musculus
Source: Mouse Genome Informatics, Mammalian Phenotype annotations of single-gene genotypes

anomaly in the function of the highly specialized blood filtration interface that displays a high conductance to small and midsized solutes in plasma but retains relative impermeability to macromolecules; its integrity is maintained by physicochemical and signalling interplay among its three core constituents -- the fenestrated endothelium of the glomerular capillaries, the glomerular basement membrane, and the filtration slits of the visceral epithelial cell (podocyte); the barrier permits the passage of water, ions, and small molecules from the bloodstream into the Bowman's space and prevents the loss of large and/or negatively charged proteins (e.g. serum albumin) from blood into urine

Genes whose perturbation gives this phenotype (4):
- Crim1 (cysteine rich transmembrane BMP regulator 1): Crim1<Gt(KST264)Byg>/Crim1<Gt(KST264)Byg> PMID:19776720
- Grm1 (glutamate receptor, metabotropic 1): Grm1<crv4>/Grm1<crv4> PMID:21356376
- Lamb2 (laminin, beta 2): Lamb2<tm1Jrs>/Lamb2<tm1Jrs> PMID:7670489
- Magi2 (membrane associated guanylate kinase, WW and PDZ domain containing 2): Magi2<tm1Key>/Magi2<tm1Key> PMID:25271328

Identifier: MP:0011856
Synonyms: abnormal GFB permeability
Parent terms: is a abnormal renal glomerular filtration
